Organism: Homo sapiens
Source: Enrichr library ARCHS4 TFs Coexp
Set type: genes whose expression correlates most with the named gene across public RNA-seq samples
Resource: http://amp.pharm.mssm.edu/archs4

Genes (299):
ABRAXAS1, AC025335.1, AC073065.3, AC110926.4, AC156455.2, ACOT11, ACTR3C, ADAMTSL3, ADGRD2, AFG2A, AGO3, AL353898.1, AL354828.2, ALG14, AMD1P4, ANKRD36BP2, ANKRD44, AP003068.18, AP006285.1, AP006285.2, AP1S3, AP4S1, APOBEC3D, ARHGAP15, ARL17A,
ASB18, ASB3, ATM, ATP6V0A2, BCAS4, BNIP3P28, C12orf43, C1orf167, C2CD3, C2orf81, C2orf92, C4orf36, C5AR2, C9orf78, CA5A, CA5B, CABP4, CARD14, CARD8, CASP8, CATSPER2, CATSPERG, CCDC122, CCDC125, CCDC30,
CCR4, CD28, CD3E, CD5, CD6, CEP43, CFAP69, CFAP74, CFAP92, CFAP97D1, CFLAR, CHST12, CLEC2D, CLN3, CLN5, CNKSR3, CNOT6L, CNR2, CRLF3, CTB-133G6.1, CTC-281F24.3, CTC-539A10.7, CTD-2245F17.3, CTD-2521M24.4, CYB5R5,
CYLD, CYSLTR1, CYTIP, DAPK2, DISP2, DLEU1, DMAC2L, DOCK8, EML6, ETS1, EXOSC6, F2RL3, FAM221A, FAM228B, FBXL20, FBXO48, FCRL2, FLT3LG, FOXL2NB, GABPB2, GALR1, GEMIN6, GIMAP1, GIMAP2, GIMAP5,
GLB1L3, GPR155, GRM6, GTF2IP7, GTF2IRD2, GVINP1, HCAR1, HERC2P5, HERC2P8, HINFP, HMGB1P39, HNRNPA1P54, HYKK, HYPK, IKZF1, IKZF3, IL12RB1, IL16, IL7R, INO80C, INPP5B, ITK, IZUMO2, JAK3, KCNG4,
KCNK6, KCTD19, KIR3DX1, KLRD1, LAT, LAX1, LINC02210, LRMDA, LRRC57, LRRC74B, LYPD5, MAPKAPK5, MAS1, MCF2L2, MDM4, MEFV, METTL21A, METTL2B, MOGAT3, MORN3, MPLKIP, MPV17L, MTO1, N4BP2L2, NBR2,
NEK8, NIBAN3, NLRC3, NLRP12, NOL9, NPFFR1, NUGGC, OLA1P3, OPA3, OR7D2, ORAI2, P2RX5-TAX1BP3, PAAF1, PARP15, PARP8, PCBD2, PCDHB1, PCSK7, PDE4C, PEX26, PGBD4, PIK3IP1, PKD1L2, PLA2G4C, PLEKHM1P1,
POLR2J3, POU5F2, PRKCH, PRR19, PSD4, PTGES3L, PTPRC, PYHIN1, RAD51D, RCSD1, RDH13, RHOH, RILPL2, RINL, RIPOR2, RNF125, RP11-10O17.1, RP11-111M22.2, RP11-192H23.4, RP11-252A24.2, RP11-286N22.8, RP11-307A17.2, RP11-44F14.1, RP11-570L14.1, RP11-586D19.1,
RP11-74M13.4, RP5-1000K24.2, RPP14, RPS6KA5, RRN3P1, SCAND2P, SCIMP, SCLY, SEMA4D, SEPTIN1, SEPTIN14, SFI1, SFXN2, SH2D3A, SHISA9, SHISAL2A, SIDT1, SLC14A2, SLC25A16, SLC25A45, SLC26A8, SLC35E3, SLC60A2, SLC9A4, SLFN12L,
SNX29P2, SP100, SP110, SPATA6L, SPRYD4, ST3GAL2, STK17B, STK4, SUZ12P1, TAF8, TCAF2, TCEANC2, TCF7, THAP6, TLCD2, TMEM105, TMEM116, TMEM192, TMEM212, TMEM213, TMEM266, TOGARAM2, TRABD2A, TRIM38, TRIM73,
TSLIG3C, TSPAN10, USHBP1, USP8, WDPCP, WHAMMP3, WTIP, XKR9, XPNPEP3, YWHAQP5, ZBTB25, ZBTB8A, ZBTB8B, ZC3H12D, ZDHHC24, ZKSCAN3, ZNF169, ZNF26, ZNF264, ZNF283, ZNF320, ZNF333, ZNF347, ZNF37BP, ZNF383,
ZNF431, ZNF445, ZNF486, ZNF506, ZNF556, ZNF562, ZNF665, ZNF674, ZNF70, ZNF713, ZNF716, ZNF726, ZNF766, ZNF774, ZNF785, ZNF788P, ZNF793, ZNF8, ZNF814, ZNF844, ZNF850, ZNF891, ZNF969P, ZNF99

Set: ZNF101 human tf ARCHS4 coexpression
